GO term: interleukin-4-mediated signaling pathway
Species: Canis lupus familiaris
Database: Gene Ontology annotations
Description: The series of molecular signals initiated by interleukin-4 binding to its receptor on the surface of a target cell, and ending with the regulation of a downstream cellular process, e.g. transcription.
Identifier: GO:0035771
Synonyms: IL-4-mediated signaling pathway; interleukin-4-mediated signalling pathway
Parent terms: is a cytokine-mediated signaling pathway; part of cellular response to interleukin-4
Aspect: biological process
Evidence codes: IBA biological aspect of ancestor; IEA electronic annotation

Genes annotated directly (2):
- IL4 (interleukin 4): involved in, IBA; IEA
- IL4R (interleukin 4 receptor): involved in, IBA; IEA

Genes annotated directly: involved in, IEA (4):
STAT5A, JAK1, JAK3, STAT6
